Organism: Homo sapiens
Source: miEAA, miRPathDB GO Biological process mature

microRNAs (51):
hsa-let-7a-5p, hsa-let-7b-5p, hsa-let-7e-5p, hsa-miR-100-5p, hsa-miR-1180-3p, hsa-miR-1229-3p, hsa-miR-125a-5p, hsa-miR-125b-5p, hsa-miR-1296-5p, hsa-miR-139-5p, hsa-miR-148a-3p, hsa-miR-149-5p, hsa-miR-15b-5p, hsa-miR-16-5p, hsa-miR-17-3p, hsa-miR-181b-5p, hsa-miR-182-5p, hsa-miR-186-5p, hsa-miR-18a-3p, hsa-miR-18a-5p, hsa-miR-193b-3p, hsa-miR-218-5p, hsa-miR-22-3p, hsa-miR-221-3p, hsa-miR-222-3p,
hsa-miR-25-3p, hsa-miR-26a-5p, hsa-miR-29a-3p, hsa-miR-30c-5p, hsa-miR-31-5p, hsa-miR-324-3p, hsa-miR-324-5p, hsa-miR-331-3p, hsa-miR-34c-3p, hsa-miR-3605-3p, hsa-miR-378a-3p, hsa-miR-410-3p, hsa-miR-423-3p, hsa-miR-423-5p, hsa-miR-484, hsa-miR-505-3p, hsa-miR-505-5p, hsa-miR-615-3p, hsa-miR-625-3p, hsa-miR-652-3p, hsa-miR-744-5p, hsa-miR-877-3p, hsa-miR-877-5p, hsa-miR-92a-3p, hsa-miR-92b-3p,
hsa-miR-99a-5p

microRNA set: RNA catabolic process
